# PRKX

Organism: Homo sapiens
Source: Harmonizome dataset Pathway Commons Protein-Protein Interactions
Set type: interacting protein
Association: protein-protein associations from low-throughput or high-throughput protein-protein interaction data
Measurement: association by data aggregation

protein kinase, X-linked. This gene encodes a serine threonine protein kinase that has similarity to the catalytic subunit of cyclic AMP dependent protein kinases. The encoded protein is developmentally regulated and may be involved in renal epithelial morphogenesis. This protein may also be involved in macrophage and granulocyte maturation. Abnormal recombination between this gene and a related pseudogene on chromosome Y is a frequent cause of sex reversal disorder in XX males and XY females. Pseudogenes of this gene are found on chromosomes X, 15 and Y. [provided by RefSeq, Feb 2010] (NCBI Entrez Gene Database, 5613)

Genes (32):
NEDD4, PRKCB, CACNA1E, CACNA1B, PPP1R1B, PRKAR2A, NEDD4L, SNAP23, VAMP8, VAMP1, KCNK3, STX3, UBC, PRKAR1A, SNAP25, GPKOW, ADCY7, PKIA, VAMP3, CACNA1A, ADCY2, ADCY10, KCNK9, CACNB1, HSP90AB1,
PKD1, SMAD6, GRM3, SNAP29, HSP90AA1, VAMP2, GRM2

Link: http://www.ncbi.nlm.nih.gov/gene/5613
